Organism: Homo sapiens
Source: miEAA, NPInter mature

microRNAs (1):
hsa-miR-106a-3p

microRNA set: RP11-96C23.8
